GO term: negative regulation of endothelial cell-matrix adhesion
Species: Bos taurus
Database: Gene Ontology annotations
Description: Any process that stops, prevents or reduces the frequency, rate or extent of endothelial cell-matrix adhesion.
Identifier: GO:1904905
Synonyms: down regulation of endothelial cell-matrix adhesion; down-regulation of endothelial cell-matrix adhesion; downregulation of endothelial cell-matrix adhesion
Parent terms: is a negative regulation of cell-matrix adhesion; is a regulation of endothelial cell-matrix adhesion
Regulates: negatively regulates endothelial cell-matrix adhesion
Aspect: biological process
Evidence codes: IEA electronic annotation

Genes annotated directly (1):
- MMP12 (matrix metallopeptidase 12): involved in, IEA
